Organism: Homo sapiens
Source: Human Phenotype Ontology gene annotations

Genes with this phenotype in their diseases (8):
- GALE (UDP-galactose-4-epimerase): thrombocytopenia 13, syndromic (OMIM:620776, 10/10)
- MYH9 (myosin heavy chain 9): macrothrombocytopenia and granulocyte inclusions with or without nephritis or sensorineural hearing loss (OMIM:155100, 1/1)
- MYSM1 (Myb like, SWIRM and MPN domains 1): Congenital progressive bone marrow failure-B-cell immunodeficiency-skeletal dysplasia syndrome (ORPHA:508542, frequent)
- NHEJ1 (non-homologous end joining factor 1): Cernunnos-XLF deficiency (OMIM:611291, 1/1)
- RFWD3 (ring finger and WD repeat domain 3): Fanconi anemia, complementation group W (OMIM:617784, 1/1)
- SAMD9 (sterile alpha motif domain containing 9): monosomy 7 myelodysplasia and leukemia syndrome 2 (OMIM:619041)
- TBXAS1 (thromboxane A synthase 1): ghosal hematodiaphyseal dysplasia (OMIM:231095, 1/1)
- UBA1 (ubiquitin like modifier activating enzyme 1): VEXAS syndrome (OMIM:301054)

Phenotype: Megakaryocyte dysplasia
The presence of micro-megakaryocytes, hypo-lobed, or non-lobed nuclei in megakaryocytes of all sizes and multiple, widely-separated nuclei.
Identifier: HP:0031689
Synonyms: Dysmegakaryopoiesis
Parent terms: is a Abnormal megakaryocyte morphology
